Phenotype: lateral recess
Species: Danio rerio
Database: ZFIN single-gene phenotypes, by affected structure or process
Description: Intracranial space formed by confluence of supraorbital, infraorbital, preopercular and temporal sensory canals that forms the lateral protrusion of the third ventricle. See also Di Dario (2004).
Identifier: ZFA:0000231
Synonyms: lateral recess of diencephalic ventricle; lateral recesses; recessus lateralis
Parent terms: is a anatomical entity; is a anatomical space; part of third ventricle
Aspect: zebrafish anatomy

Genes whose perturbation gives this phenotype (1):
- disc1 (DISC1 scaffold protein): (decreased distribution) disc1<fh291/fh291> (TL) ZDB-PUB-170324-2; (decreased distribution) disc1<fh292/fh292> (TL) ZDB-PUB-170324-2
